Organism: Macaca mulatta
Source: Gene Ontology annotations
Aspect: molecular function
Evidence codes: IBA biological aspect of ancestor; IEA electronic annotation

Genes annotated directly (1):
- BHMT2: enables, IBA; IEA

GO term: betaine-homocysteine S-methyltransferase activity
Catalysis of the reaction: L-homocysteine + glycine betaine = N,N-dimethylglycine + L-methionine.
Identifier: GO:0047150
Parent terms: is a S-methyltransferase activity
